Organism: Homo sapiens
Source: Harmonizome dataset PFOCR Pathway Figure Associations 2024
Set type: pathway
Association: protein-pathway associations extracted from figures in published literature
Measurement: association by literature curation

Genes (10):
CD44, CD99, CRK, RAC1, RHOH, JAM2, PXN, RHOA, NCF4, THY1

Gene set: PMC2394659__F3
Aged Retinal Pigment Epithelium/Choroid: A Potential Substratum for the Pathogenesis of Age-Related Macular Degeneration (Pathway Figure Optical Character Recognition, )
Study: PMC2394659
Link: https://pfocr.wikipathways.org/figures/PMC2394659__F3.html
